Organism: Drosophila melanogaster
Source: Alliance of Genome Resources curated wild-type expression

Genes expressed here (1):
- tll (tailless): (embryonic stage 11, in situ reporter) PMID:12835380

Structure: Pad13 neuroblast
Neuroblast 13 of the dorsal anterior protocerebrum.
Identifier: FBbt:00005854
Parent terms: is a dorsal anterior protocerebral neuroblast
